NONHSAG016687
Homo sapiens, miEAA, NPInter precursor

microRNAs (2):
- hsa-mir-181d
- hsa-mir-181c
